MRPL17 (Homo sapiens): relations recorded in curated interaction databases

MRPL17 interacts with ABCC1 (BioGRID) [PMID 22939629]; ACAD9 (BioGRID) [PMID 32877691]; APOBEC3D (BioGRID) [PMID 33961781]; ARMC8 (BioGRID) [PMID 33961781]; ATAD3A (IntAct) [PMID 22453275]; AUH (BioGRID) [PMID 32877691]; AURKAIP1 (IntAct/BioGRID) [PMID 29568061, 32737313]; AXL (IntAct/BioGRID) [PMID 31980649]; BAG6 (IntAct/BioGRID) [PMID 26496610]; C1QBP (BioGRID) [PMID 32877691]; CHCHD1 (IntAct/BioGRID) [PMID 32737313, 32877691]; CS (BioGRID) [PMID 32877691]; CYLD (BioGRID) [PMID 27591049]; DAP3 (IntAct) [PMID 32737313]; DDX28 (BioGRID) [PMID 22939629]; DNAJC15 (BioGRID) [PMID 33957083]; DUSP1 (IntAct/BioGRID) [PMID 31980649]; FAM120A (BioGRID) [PMID 33961781]; FBXO33 (BioGRID) [PMID 24981860]; FZR1 (BioGRID) [PMID 33306668]; GADD45GIP1 (IntAct/BioGRID) [PMID 25278503, 28892042, 32737313, 33961781]; GAR1 (BioGRID) [PMID 24981860]; GATD3 (BioGRID) [PMID 32877691]; GFM1 (IntAct/BioGRID) [PMID 32737313, 32877691]; GFM2 (BioGRID) [PMID 32877691].
MRPL17 interacts with GNL3 (BioGRID) [PMID 33961781]; GRSF1 (BioGRID) [PMID 32877691]; H1-7 (BioGRID) [PMID 33961781]; H2AC11 (BioGRID) [PMID 33961781]; H2AC13 (BioGRID) [PMID 33961781]; H2AC15 (BioGRID) [PMID 33961781]; H2AC16 (BioGRID) [PMID 33961781]; H2AC17 (BioGRID) [PMID 33961781]; H2AC4 (BioGRID) [PMID 33961781]; H2AC8 (BioGRID) [PMID 33961781]; HABP4 (BioGRID) [PMID 28695742]; HCCS (IntAct/BioGRID) [PMID 26496610]; HINT2 (BioGRID) [PMID 32877691]; HNRNPF (IntAct/BioGRID) [PMID 32296183]; HNRNPU (BioGRID) [PMID 33961781]; ILF2 (BioGRID) [PMID 22939629]; ILF3 (BioGRID) [PMID 22939629]; IMMP2L (IntAct/BioGRID) [PMID 31617661]; KLF15 (IntAct/BioGRID) [PMID 35140242]; LIN28A (BioGRID) [PMID 33961781]; LRPPRC (BioGRID) [PMID 32877691]; LYST (BioGRID) [PMID 11984006]; MAD2L2 (IntAct/BioGRID) [PMID 29656893]; MALSU1 (IntAct/BioGRID) [PMID 28892042, 33961781]; MAPK6 (IntAct) [PMID 29426014].
MRPL17 interacts with MAST1 (IntAct/BioGRID) [PMID 32707033]; MDH2 (BioGRID) [PMID 32877691]; METTL15 (BioGRID) [PMID 32877691]; METTL17 (BioGRID) [PMID 32877691]; MIEF1 (IntAct) [PMID 28892042]; MIS12 (IntAct/BioGRID) [PMID 24981860]; MKI67 (IntAct/BioGRID) [PMID 26949251]; MPV17 (BioGRID) [PMID 22939629]; MRPL1 (IntAct/BioGRID) [PMID 26496610]; MRPL10 (IntAct/BioGRID) [PMID 25278503, 28514442, 28892042, 32737313, 33961781]; MRPL11 (IntAct/BioGRID) [PMID 25278503, 28892042, 32737313, 32877691]; MRPL12 (IntAct/BioGRID) [PMID 28514442, 32737313, 33961781]; MRPL13 (IntAct/BioGRID) [PMID 22939629, 24981860, 25278503, 28892042, 32737313, 33961781]; MRPL14 (IntAct) [PMID 25278503, 28892042, 32737313]; MRPL15 (IntAct/BioGRID) [PMID 24981860, 25278503, 28892042, 32737313]; MRPL16 (IntAct) [PMID 25278503, 28892042, 32737313]; MRPL18 (IntAct/BioGRID) [PMID 24981860, 25278503, 26344197, 28892042, 33961781]; MRPL19 (IntAct/BioGRID) [PMID 24981860, 25278503, 28892042, 32737313]; MRPL2 (IntAct/BioGRID) [PMID 25278503, 26344197, 28892042, 32737313, 33961781]; MRPL20 (IntAct) [PMID 25278503, 28892042, 32737313]; MRPL21 (IntAct/BioGRID) [PMID 24981860, 25278503, 28892042, 32737313]; MRPL22 (IntAct/BioGRID) [PMID 25278503, 26344197, 28892042]; MRPL23 (IntAct/BioGRID) [PMID 25278503, 28892042, 32737313, 33961781]; MRPL24 (IntAct) [PMID 25278503, 28892042, 32737313]; MRPL27 (IntAct/BioGRID) [PMID 24981860, 25278503, 28892042, 32737313, 33961781].
MRPL17 interacts with MRPL28 (IntAct/BioGRID) [PMID 24981860, 25278503, 26186194, 28514442, 28892042, 32737313 and 1 more]; MRPL3 (IntAct/BioGRID) [PMID 22939629, 25278503, 28892042, 32737313]; MRPL30 (IntAct/BioGRID) [PMID 24981860, 25278503, 28892042, 32737313, 33961781]; MRPL32 (IntAct) [PMID 25278503, 28892042, 32737313]; MRPL33 (IntAct) [PMID 25278503, 28892042, 32737313]; MRPL34 (IntAct) [PMID 25278503, 28892042, 32737313]; MRPL35 (IntAct) [PMID 25278503, 28892042, 32737313]; MRPL36 (IntAct) [PMID 25278503, 28892042, 32737313]; MRPL37 (IntAct/BioGRID) [PMID 25278503, 26344197, 28892042, 32737313, 33961781]; MRPL38 (IntAct/BioGRID) [PMID 24981860, 25278503, 28892042, 32737313]; MRPL39 (IntAct/BioGRID) [PMID 24981860, 25278503, 26186194, 28514442, 28892042, 32737313 and 1 more]; MRPL4 (IntAct/BioGRID) [PMID 24981860, 25278503, 26186194, 28514442, 28892042, 32737313 and 1 more]; MRPL40 (IntAct) [PMID 25278503, 28892042, 32737313]; MRPL41 (IntAct/BioGRID) [PMID 25278503, 28514442, 28892042, 32737313, 33961781]; MRPL42 (IntAct/BioGRID) [PMID 25278503, 28514442, 28892042, 32737313, 33961781]; MRPL43 (IntAct) [PMID 25278503, 28892042, 32737313]; MRPL44 (IntAct/BioGRID) [PMID 24981860, 25278503, 28892042, 32737313]; MRPL45 (IntAct/BioGRID) [PMID 24981860, 25278503, 28892042, 32737313]; MRPL46 (IntAct/BioGRID) [PMID 25278503, 28892042, 32737313, 33961781]; MRPL47 (IntAct/BioGRID) [PMID 25278503, 26186194, 26344197, 28514442, 28892042, 32737313 and 1 more]; MRPL48 (IntAct) [PMID 25278503, 28892042, 32737313]; MRPL49 (IntAct/BioGRID) [PMID 24981860, 25278503, 28892042, 32737313]; MRPL50 (IntAct/BioGRID) [PMID 24981860, 25278503, 26496610, 28514442, 28892042, 32737313 and 1 more]; MRPL51 (IntAct/BioGRID) [PMID 25278503, 28892042, 32737313, 33961781]; MRPL52 (IntAct/BioGRID) [PMID 25278503, 28892042, 33961781].
MRPL17 interacts with MRPL53 (IntAct/BioGRID) [PMID 25278503, 28892042, 32737313, 33961781]; MRPL54 (IntAct) [PMID 28892042, 32737313]; MRPL55 (IntAct) [PMID 28892042, 32737313]; MRPL57 (IntAct) [PMID 25278503, 28892042, 32737313]; MRPL58 (IntAct/BioGRID) [PMID 20186120, 25278503, 28892042, 32737313, 32877691]; MRPL9 (IntAct/BioGRID) [PMID 25278503, 26344197, 26496610, 28892042, 32737313]; MRPS10 (IntAct) [PMID 32737313]; MRPS11 (IntAct) [PMID 32737313]; MRPS12 (IntAct/BioGRID) [PMID 32737313, 32877691]; MRPS14 (IntAct) [PMID 32737313]; MRPS15 (IntAct) [PMID 32737313]; MRPS16 (IntAct) [PMID 32737313]; MRPS17 (IntAct) [PMID 32737313]; MRPS18A (IntAct/BioGRID) [PMID 24981860, 25278503, 28892042, 32737313]; MRPS18B (IntAct) [PMID 32737313]; MRPS18C (IntAct) [PMID 32737313]; MRPS2 (IntAct) [PMID 32737313]; MRPS21 (IntAct) [PMID 32737313]; MRPS22 (IntAct) [PMID 32737313]; MRPS23 (IntAct) [PMID 32737313]; MRPS24 (IntAct) [PMID 32737313]; MRPS25 (IntAct/BioGRID) [PMID 32737313, 33961781]; MRPS26 (IntAct/BioGRID) [PMID 32737313, 32877691]; MRPS27 (IntAct) [PMID 32737313]; MRPS28 (IntAct) [PMID 32737313].
MRPL17 interacts with MRPS30 (IntAct/BioGRID) [PMID 25278503, 26186194, 28514442, 28892042, 32737313, 33961781]; MRPS31 (IntAct) [PMID 32737313]; MRPS33 (IntAct) [PMID 32737313]; MRPS34 (IntAct) [PMID 32737313]; MRPS35 (IntAct) [PMID 32737313]; MRPS5 (IntAct) [PMID 32737313]; MRPS6 (IntAct) [PMID 32737313]; MRPS7 (IntAct) [PMID 32737313]; MRPS9 (IntAct) [PMID 32737313]; MRRF (BioGRID) [PMID 32877691]; MSI1 (BioGRID) [PMID 33961781]; MTERF3 (BioGRID) [PMID 32877691]; MTG1 (BioGRID) [PMID 32877691]; MTG2 (BioGRID) [PMID 32877691]; MTIF2 (BioGRID) [PMID 32877691]; MTIF3 (BioGRID) [PMID 32877691]; MTRES1 (BioGRID) [PMID 32877691]; MTRF1 (BioGRID) [PMID 32877691]; MTRF1L (BioGRID) [PMID 32877691]; MTRFR (BioGRID) [PMID 32877691]; MYC (BioGRID) [PMID 35013218]; MYCN (BioGRID) [PMID 35013218]; NDUFAB1 (IntAct) [PMID 28892042]; NEIL1 (BioGRID) [PMID 33961781]; NFATC2 (BioGRID) [PMID 27637333].
MRPL17 interacts with NGRN (BioGRID) [PMID 32877691, 33961781]; NHP2 (BioGRID) [PMID 24981860]; PHB2 (BioGRID) [PMID 26344197]; PLEKHA4 (BioGRID) [PMID 31091453]; PMPCA (BioGRID) [PMID 32877691]; PMPCB (BioGRID) [PMID 32877691]; POLR3A (BioGRID) [PMID 26344197]; POLR3B (BioGRID) [PMID 26344197]; POU5F1 (BioGRID) [PMID 26687479]; PRR3 (BioGRID) [PMID 33961781]; PTCD3 (IntAct) [PMID 32737313]; RBMS2 (BioGRID) [PMID 33961781]; RBMS3 (BioGRID) [PMID 33961781]; RECQL4 (BioGRID) [PMID 29229926]; RHOG (BioGRID) [PMID 31871319]; RPL10 (BioGRID) [PMID 33961781]; RPL13 (IntAct/BioGRID) [PMID 26186194, 28514442, 33961781]; RPL13A (BioGRID) [PMID 33961781]; RPL17 (BioGRID) [PMID 33961781]; RPL18 (IntAct/BioGRID) [PMID 28514442]; RPL19 (BioGRID) [PMID 33961781]; RPL23A (BioGRID) [PMID 33961781]; RPL35 (BioGRID) [PMID 33961781]; RPL37 (BioGRID) [PMID 33961781]; RPS23 (BioGRID) [PMID 26344197].
MRPL17 interacts with RPS8 (IntAct/BioGRID) [PMID 26186194, 28514442, 33961781]; RPS9 (BioGRID) [PMID 33961781]; RPUSD4 (BioGRID) [PMID 32877691]; RSPRY1 (IntAct/BioGRID) [PMID 28514442, 33961781]; SERBP1 (BioGRID) [PMID 28695742]; SLC25A3 (BioGRID) [PMID 22939629]; SNRNP70 (BioGRID) [PMID 29802200]; SRSF3 (BioGRID) [PMID 33961781]; SRSF7 (BioGRID) [PMID 33961781]; SSBP1 (BioGRID) [PMID 32877691]; TACO1 (BioGRID) [PMID 32877691]; TBRG4 (BioGRID) [PMID 32877691]; TMEM70 (BioGRID) [PMID 32877691]; TRIM67 (BioGRID) [PMID 36215168]; TRUB2 (BioGRID) [PMID 32877691]; TSFM (BioGRID) [PMID 32877691]; TUFM (BioGRID) [PMID 22939629, 32877691]; UBA5 (IntAct/BioGRID) [PMID 26496610]; UBTD2 (IntAct/BioGRID) [PMID 32296183]; YBX1 (IntAct/BioGRID) [PMID 24981860, 33961781]; YBX2 (BioGRID) [PMID 33961781]; ZC3H3 (BioGRID) [PMID 26186194, 33961781]; ZNF324B (IntAct/BioGRID) [PMID 28514442]; ZNF346 (BioGRID) [PMID 33961781]; ZNF574 (BioGRID) [PMID 33961781].
MRPL17 interacts with ZRANB1 (BioGRID) [PMID 35944360].
MRPL17 is in a complex with DAP3 (CORUM) [PMID 14681386]; GADD45GIP1 (IntAct) [PMID 14681455, 25838379, 26789594, 27023846]; KGD4 (CORUM) [PMID 14681386]; LACTB (CORUM) [PMID 14681386]; MRPL1 (IntAct/CORUM) [PMID 14681386, 14681455, 25838379, 26789594, 27023846]; MRPL10 (IntAct/CORUM) [PMID 14681386, 14681455, 25838379, 26789594, 27023846]; MRPL11 (IntAct/CORUM) [PMID 14681386, 14681455, 25838379, 26789594, 27023846]; MRPL12 (IntAct/CORUM) [PMID 14681386, 14681455, 25838379, 26789594, 27023846]; MRPL13 (IntAct/CORUM) [PMID 14681386, 14681455, 25838379, 26789594, 27023846]; MRPL14 (IntAct/CORUM) [PMID 14681386, 14681455, 25838379, 26789594, 27023846]; MRPL15 (IntAct/CORUM) [PMID 14681386, 14681455, 25838379, 26789594, 27023846]; MRPL16 (IntAct/CORUM) [PMID 14681386, 14681455, 25838379, 26789594, 27023846]; MRPL18 (IntAct/CORUM) [PMID 14681386, 14681455, 25838379, 26789594, 27023846]; MRPL19 (IntAct/CORUM) [PMID 14681386, 14681455, 25838379, 26789594, 27023846]; MRPL2 (IntAct/CORUM) [PMID 14681386, 14681455, 25838379, 26789594, 27023846]; MRPL20 (IntAct/CORUM) [PMID 14681386, 14681455, 25838379, 26789594, 27023846]; MRPL21 (IntAct/CORUM) [PMID 14681386, 14681455, 25838379, 26789594, 27023846]; MRPL22 (IntAct/CORUM) [PMID 14681386, 14681455, 25838379, 26789594, 27023846]; MRPL23 (IntAct/CORUM) [PMID 14681386, 14681455, 25838379, 26789594, 27023846]; MRPL24 (IntAct/CORUM) [PMID 14681386, 14681455, 25838379, 26789594, 27023846]; MRPL27 (IntAct/CORUM) [PMID 14681386, 14681455, 25838379, 26789594, 27023846]; MRPL28 (IntAct/CORUM) [PMID 14681386, 14681455, 25838379, 26789594, 27023846]; MRPL3 (IntAct/CORUM) [PMID 14681386, 14681455, 25838379, 26789594, 27023846]; MRPL30 (IntAct/CORUM) [PMID 14681386, 14681455, 25838379, 26789594, 27023846]; MRPL32 (IntAct/CORUM) [PMID 14681386, 14681455, 25838379, 26789594, 27023846].
MRPL17 is in a complex with MRPL33 (IntAct/CORUM) [PMID 14681386, 14681455, 25838379, 26789594, 27023846]; MRPL34 (IntAct/CORUM) [PMID 14681386, 14681455, 25838379, 26789594, 27023846]; MRPL35 (IntAct/CORUM) [PMID 14681386, 14681455, 25838379, 26789594, 27023846]; MRPL36 (IntAct/CORUM) [PMID 14681386, 14681455, 25838379, 26789594, 27023846]; MRPL37 (IntAct/CORUM) [PMID 14681386, 14681455, 25838379, 26789594, 27023846]; MRPL38 (IntAct/CORUM) [PMID 14681386, 14681455, 25838379, 26789594, 27023846]; MRPL39 (IntAct/CORUM) [PMID 14681386, 14681455, 25838379, 26789594, 27023846]; MRPL4 (IntAct/CORUM) [PMID 14681386, 14681455, 25838379, 26789594, 27023846]; MRPL40 (IntAct/CORUM) [PMID 14681386, 14681455, 25838379, 26789594, 27023846]; MRPL41 (IntAct/CORUM) [PMID 14681386, 14681455, 25838379, 26789594, 27023846]; MRPL42 (IntAct/CORUM) [PMID 14681386, 14681455, 25838379, 26789594, 27023846]; MRPL43 (IntAct/CORUM) [PMID 14681386, 14681455, 25838379, 26789594, 27023846]; MRPL44 (IntAct/CORUM) [PMID 14681386, 14681455, 25838379, 26789594, 27023846]; MRPL45 (IntAct/CORUM) [PMID 14681386, 14681455, 25838379, 26789594, 27023846]; MRPL46 (IntAct/CORUM) [PMID 14681386, 14681455, 25838379, 26789594, 27023846]; MRPL47 (IntAct/CORUM) [PMID 14681386, 14681455, 25838379, 26789594, 27023846]; MRPL48 (IntAct/CORUM) [PMID 14681386, 14681455, 25838379, 26789594, 27023846]; MRPL49 (IntAct/CORUM) [PMID 14681386, 14681455, 25838379, 26789594, 27023846]; MRPL50 (IntAct/CORUM) [PMID 14681386, 14681455, 25838379, 26789594, 27023846]; MRPL51 (IntAct/CORUM) [PMID 14681386, 14681455, 25838379, 26789594, 27023846]; MRPL52 (IntAct/CORUM) [PMID 14681386, 14681455, 25838379, 26789594, 27023846]; MRPL53 (IntAct/CORUM) [PMID 14681386, 14681455, 25838379, 26789594, 27023846]; MRPL54 (IntAct/CORUM) [PMID 14681386, 14681455, 25838379, 26789594, 27023846]; MRPL55 (IntAct/CORUM) [PMID 14681386, 14681455, 25838379, 26789594, 27023846]; MRPL57 (IntAct) [PMID 14681455, 25838379, 26789594, 27023846].
MRPL17 is in a complex with MRPL58 (IntAct) [PMID 14681455, 25838379, 26789594, 27023846]; MRPL9 (IntAct/CORUM) [PMID 14681386, 14681455, 25838379, 26789594, 27023846]; MRPS10 (CORUM) [PMID 14681386]; MRPS11 (CORUM) [PMID 14681386]; MRPS12 (CORUM) [PMID 14681386]; MRPS14 (CORUM) [PMID 14681386]; MRPS15 (CORUM) [PMID 14681386]; MRPS16 (CORUM) [PMID 14681386]; MRPS17 (CORUM) [PMID 14681386]; MRPS18A (IntAct/CORUM) [PMID 14681386, 14681455, 25838379, 26789594, 27023846]; MRPS18B (CORUM) [PMID 14681386]; MRPS18C (CORUM) [PMID 14681386]; MRPS2 (CORUM) [PMID 14681386]; MRPS21 (CORUM) [PMID 14681386]; MRPS22 (CORUM) [PMID 14681386]; MRPS23 (CORUM) [PMID 14681386]; MRPS24 (CORUM) [PMID 14681386]; MRPS25 (CORUM) [PMID 14681386]; MRPS26 (CORUM) [PMID 14681386]; MRPS27 (CORUM) [PMID 14681386]; MRPS28 (CORUM) [PMID 14681386]; MRPS30 (IntAct/CORUM) [PMID 14681386, 14681455, 25838379, 26789594, 27023846]; MRPS31 (CORUM) [PMID 14681386]; MRPS33 (CORUM) [PMID 14681386]; MRPS34 (CORUM) [PMID 14681386].
MRPL17 is in a complex with MRPS35 (CORUM) [PMID 14681386]; MRPS5 (CORUM) [PMID 14681386]; MRPS6 (CORUM) [PMID 14681386]; MRPS7 (CORUM) [PMID 14681386]; MRPS9 (CORUM) [PMID 14681386].